# retinitis pigmentosa 61

Organism: Drosophila melanogaster
Source: Alliance of Genome Resources disease annotations
Evidence codes: IEA electronic annotation

A retinitis pigmentosa that has material basis in mutation in the CLRN1 gene on chromosome 3q25.

Associated genes (1):
- CG1103 (uncharacterized protein): implicated via orthology, IEA based on CLRN1 (Hsa)

Identifier: DOID:0110373
Synonyms: RP61
Parent terms: is a retinitis pigmentosa
